Organism: Mus musculus
Source: miEAA, miRTarBase mature

microRNAs (3):
- mmu-miR-149-5p
- mmu-miR-15a-5p
- mmu-miR-34b-5p

microRNA set: Rab14
